TG(20:1(11Z)/20:5(5Z,8Z,11Z,14Z,17Z)/20:1(11Z))
Homo sapiens, Harmonizome dataset HMDB Metabolites of Enzymes

Link: http://www.hmdb.ca/metabolites/HMDB50794
Set type: metabolite
Association: protein-metabolite associations by manual literature curation
Measurement: association by literature curation

Genes (34):
APOA1 APOA4 APOA5 APOB APOC3 APOE CD36 CEL CES1 CETP CPT1A CPT1B CPT2 DGAT1 DGAT2 LIPA LIPC LIPE LIPF LIPG LPL MGLL MOGAT1 MOGAT2 MOGAT3
MTTP P4HB PLB1 PNLIP PNLIPRP1 PNLIPRP2 PNPLA3 PNPLA4 SLC27A1
